GO term: oxidoreductase activity, acting on a sulfur group of donors, disulfide as acceptor
Species: Candidozyma auris
Database: Gene Ontology annotations
Description: Catalysis of an oxidation-reduction (redox) reaction in which a sulfur-containing group acts as a hydrogen or electron donor and reduces disulfide.
Identifier: GO:0016671
Synonyms: oxidoreductase activity, acting on sulphur group of donors, disulphide as acceptor
Parent terms: is a oxidoreductase activity, acting on a sulfur group of donors
Child terms with annotated genes: phosphoadenylyl-sulfate reductase (thioredoxin) activity (1); peptide-methionine (S)-S-oxide reductase activity (1); peptide-methionine (R)-S-oxide reductase activity (1)
Aspect: molecular function
Evidence codes: IEA electronic annotation

Genes annotated directly (2):
- B9J08_002972: enables, IEA
- CJI97_001239: enables, IEA

Further genes annotated to more specific terms (3):
CJI97_003043 CJI97_003414 CJI97_005391
